Transcription factor: RBSN (rabenosyn, RAB effector)
Species: Homo sapiens
Database: ChEA3 tissue library, colon
Content: genes co-expressed with the factor in samples of this tissue

Co-expressed genes (300):
BMPR1A, CLIP1, ZYG11B, MTMR9, ZNF639, CLASP2, SBF2, USP33, ICA1L, VIRMA, NOL9, SNTB2, RAB21, CEP97, ARIH1, DDHD2, ZNF264, OTUD7B, ATP6V0A2, ZNF623, THUMPD1, RAD54L2, ZNF621, EXOSC6, PIK3C3,
STK3, MTPAP, ARHGEF12, POLK, RNF115, DNAJC18, CLCC1, RPP14, AGO3, GPALPP1, ZNF8, KCTD18, ICE2, PCDHGB8P, DDX19A, DFFA, PDE12, LRIG2, RBM28, KIAA1958, IRGQ, GJC1, DBT, CEP135, MGA,
METTL8, ZNF766, RAD51D, ZBTB8A, USP49, TYW5, ERCC4, ZBTB37, ZFP14, ZC3H14, NRDE2, ABI2, MED28, ANGEL2, ZNF483, RPS6KA5, ZNF713, RYR3, NPHP3, DGKE, ZNF562, FBXL20, TMEM106B, TTL, GTF2IRD2,
LYRM7, MPV17L, PCNX4, ADAMTSL3, PBX1, ZNF283, RASAL2, SLC35E1, SFT2D2, PCDHGA6, FAM20B, ZNF37BP, WDFY3, DOCK7, LRCH3, INTS6, SCD5, NEGR1, ANKLE2, ENAH, MYO9A, CEP89, ARL10, TFDP2, PIAS2,
ZSCAN12, ZSCAN29, SMAD4, SCHIP1, SLC16A7, ZC3H6, RUFY2, ZNF554, ZNF527, ZNF445, PPIP5K2, TMEM192, FER, CCP110, DZIP3, RAB3GAP2, CSPG4P12, KAT7, KCNB1, RILPL1, XPNPEP3, SV2B, ZNF788P, DNAL1, ZNF667,
ZNF431, ZNF26, ZNF470, NCBP3, AKAP6, TTC7B, GABPB2, TRUB2, ZNF426, VPS53, HOOK3, ZNF891, MED17, KIF1B, PCDHGA8, PUS7L, GK5, STARD9, S100PBP, TRAPPC2, PDP2, ZZZ3, AACS, KIAA1328, HELB,
MTO1, P2RX5-TAX1BP3, SRGAP2C, SENP6, TMEM68, ZNF419, WDR31, CYB5R5, SMAD2, ZNF506, ZNF382, DHX57, CC2D2A, MLANA, SLC60A2, TRPM7, RPGRIP1L, FAM228B, LCLAT1, ZNF850, WDR73, ZNF101, EYS, RP11-307A17.2, ZBTB8B,
ZNF549, ZNF347, PLEKHA1, CPSF2, UBN2, GFOD2, IMPG2, STK33, ATXN3, ZSCAN30, ZNF677, CYP20A1, YIPF4, IREB2, SLC35E3, DPY19L3, FAM204A, MOCS3, ZNF793, SLC9A7, PLEKHA5, SNX27, EVI5, ZNF70, TMEM212,
CCDC150, GATAD1, FAM227A, SRGAP1, ZNF383, PCDHB13, ZNF844, ZNF714, ZNF37A, FBXO22, MPPED2, ZCCHC4, TRIM72, RICTOR, DSTYK, ZNF616, CLN5, RO60, ZNF557, SCAI, PGBD4, ZNF765, AL354822.1, ZNF106, TOR1AIP2,
CPLANE1, WDPCP, METTL16, ZNF620, FEM1A, ZNF780B, ZNF605, MACF1, ALG10B, ALDH7A1, ZFP30, HERC2, METTL21A, HACD1, ASH1L, CA5A, ZNF670-ZNF695, RP11-586D19.1, XRCC2, ZNF619, DENND2C, OLA1P3, MYLK3, ADGRD2, CFAP74,
CCDC125, INTU, BRWD1, DGKH, PPP1R12A, ZNF674, ZNF559, ZNF544, TRIM41, ATXN2, DNTTIP2, FNTA, GMEB1, ABCA6, MAB21L3, ZNF543, SEC14L6, ZNF490, SLC25A16, DGKB, PTCD2, ABRAXAS1, PRDM5, MED13L, RP1L1,
KCNC4, TRMT9B, HNRNPA1P54, RP11-10O17.1, ZNF561, UBR1, UBE3A, ZNF652, AC009060.1, FRK, PRXL2C, ZNF121, GVQW1, ZNF738, SLC7A14, RFTN2, NME7, NHLRC2, SAG, HTN3, PYGO1, FUT8, DDHD1, AP4S1, PEAK1
